MP:0002750 exophthalmos
Mus musculus, Enrichr library MGI Mammalian Phenotype 2017

Set type: genes associated with a phenotype

Genes (11):
Abca5, Ddr2, Fgf9, Foxf2, Itgb1bp1, Lmna, Map3k1, Mmp14, Mthfr, Pdcd1, Sh3pxd2b
